Organism: Homo sapiens
Source: Harmonizome dataset Pathway Commons Protein-Protein Interactions
Set type: interacting protein
Association: protein-protein associations from low-throughput or high-throughput protein-protein interaction data
Measurement: association by data aggregation

Genes (1451):
TAOK1, NIPSNAP2, PRDX2, SF3B1, DDX3X, ATP6V1H, SNX27, ATIC, HNRNPUL1, RCOR3, DGAT2L7P, NAP1L1, KRT13, DGKQ, BUB3, PIK3R1, PHGDH, EXOC7, COPG1, VPS33A, GPRC5A, STAT5A, SNX15, CCT6A, IFT140,
NONO, TPI1, KYNU, SLC25A3, DENND3, LTF, COPE, STOML2, KYAT3, GOLIM4, CACYBP, RPL21, KEAP1, GMDS, SNRPD1, DCTN3, TRIM21, HECTD1, OAT, MAPRE1, SGK3, ZNFX1, PCNA, ZFYVE1, ANXA6,
KIFC1, KIF20B, PRPF8, DDB1, STAM, DHRS7, ILKAP, SPAG5, GPS1, CLTA, MTPAP, CKAP5, FOXK2, RAB7A, HNRNPUL2, SPTBN1, ARFGEF1, CDC5L, LTV1, RAC1, PTPN9, SYNJ2BP, ARHGAP8, RIC8A, ARL15,
VTA1, SRPX, WASH2P, ATP6V1B2, RAB18, P4HB, PPT1, SNRPC, DCTN2, PRDX6, ATP6V1D, AHCY, DLAT, HSP90AB1, SWAP70, HSPA5, TNK1, HNRNPK, MTAP, PRKAG1, HTT, DYNC2I2, RAP1GDS1, EXPH5, KPNB1,
DDX17, LETM1, SEPTIN10, ACAD9, PGM2, CDK19, SUCLA2, SLC3A2, ACTBL2, TJP1, FNBP1L, ATAD3B, RANBP17, IQGAP2, RUNX1T1, ATP2A2, ARHGAP18, LRPPRC, PDIA3, MYO6, ACTN4, CLPB, XRCC5, SACM1L, TLN1,
GSTP1, RUVBL2, CASK, COG3, ARHGAP35, SDF4, HNRNPA3, RTN3, PTK2, PRKAR1A, TUBB, MAPK1, PFKP, CHMP6, MYO7B, SRP72, TMEM160, RAB23, NSMCE3, EPB41L2, ROCK1, PLS1, STRBP, CSTF1, TRPS1,
CTPS1, GARS1, TMED9, PRKX, GOLGA7, CYP51A1, GTPBP1, UBE3C, KCNK3, HSPA1B, TBC1D17, PCYOX1, PRKAA1, SMAD4, CDK2, RUVBL1, PLEC, AP3D1, PPP4R3A, STAT5B, SAMHD1, ARHGEF2, RASL11A, MAPK14, USO1,
NUP205, GLI1, VPS33B, SHMT2, PPA1, RINT1, MED23, PLEKHA1, RAB43, PSMA7, WASHC2A, HSPA4L, CTTNBP2NL, VPS36, TBC1D4, RAB32, HNRNPCL1, SEC24B, COMT, GRB2, SEPTIN11, PDZD8, EXOC3, EEF1A2, MOSPD2,
EXOC1, DYNC2I1, RPS6KA5, TIMM44, TJP2, HNRNPH3, RABL2A, CACNA1E, AKAP8L, AMBRA1, RAB21, RRAS, TPX2, RFC3, ACOT11, GNAI3, C18orf32, TMED1, PIK3C2B, CSNK2A1, RPLP0, EPS8L3, DHX9, IRF9, GNAI2,
MTX1, MYO1B, SLC25A33, AGO3, SFPQ, CACNA1A, PSAP, SPC25, CLTCL1, WDR35, SNAP29, ASAH1, CDK5, SCYL1, SEC61G, AKAP6, TRAFD1, DARS1, VPS4B, ARAP1, SYNE1, RAB33B, KRT71, ANP32A, GSN,
GABARAP, STK3, AGO1, STEAP3, COPB1, BCAP31, WLS, MOGS, SERBP1, NUP214, TULP3, RAP1A, USH1C, MAPK8, GOSR2, BLOC1S2, SPTAN1, DNM1L, DNMBP, AKAP5, FLOT1, SAR1A, GIGYF2, NEK9, DHX15,
GOLPH3, MTOR, PALM2AKAP2, CPLX1, SCCPDH, NUP210, NF2, NSMAF, PSMC6, RAB6A, ANKFY1, CBFA2T3, ADCY3, ZNF609, TUBA1B, CDC42SE2, PDS5B, STT3A, RABEP1, NKIRAS2, CKB, ATAD3A, LEMD3, ARAF, CANX,
PDS5A, PIKFYVE, CPNE1, EIF4G3, ERLIN1, TRIM25, HNRNPA1, MAP1LC3A, ASNS, EXOC4, TIA1, GALC, EPHB2, APMAP, TTC21B, TM9SF4, RDH11, WRNIP1, JUP, HM13, STAG1, EEF1A1, GABARAPL2, ARAP3, SRSF9,
SF3B3, SEC31A, ALDH3A2, MTHFD1L, SNPH, MPO, RPS10, NSDHL, PPP2R1B, NAGLU, RPL14, KPNA6, PRAF2, SKP1, SLC30A9, RPN1, EML3, PTPN6, AKAP7, HSPD1, MVP, USP9X, AKT1S1, PPP3CA, RPS3,
ANXA7, NRAS, PEF1, RAB1A, PLCB3, MAP1A, PSMD6, ENO2, PPP2R1A, CHMP5, ADCY1, MARS1, VAMP2, S100A9, OTUB1, MYCBPAP, PHB1, BCCIP, PABPC1, SLC25A5, MORC3, GPAT4, FAM120A, SMARCC2, CLASP2,
SPECC1L, EPB41L5, RALA, ADCY5, TELO2, TUBA3C, PCBP1, AKAP19, FLNB, TUFM, SCAMP4, KRT10, SNRPE, TUBA4A, HSP90B1, CLTC, DOP1B, YBX3, KCNK9, OSBP, TBC1D1, CS, MAPKAPK2, OPA1, AP1G1,
KIF2A, CMBL, XPO5, PJA2, EXOSC2, SEPTIN8, VAV2, NME1, RAB11A, PIK3R4, AP1S1, EXOC5, SEC61B, CAB39, SNX7, OSBPL11, ANXA11, RAB10, CDK5RAP2, RAB5A, SPTLC1, KLC2, CISD2, LIN7C, RHOT1,
GADD45GIP1, SFT2D2, MAT2A, ATP1A1, CTNND1, ANXA3, TXLNG, HNRNPA0, ANXA9, ARHGEF26, PMF1, NME2, NLRX1, IQGAP1, RCC2, GNAL, NUP93, HLA-B, KLC1, HSPA1L, VTI1A, RPS19, ATP6V1C1, CDC42, NCLN,
CSRP1, ARHGAP1, PRKAR2B, PSMB5, ARF6, GOSR1, DDX5, GOT1, DYNLL1, CFTR, EIF2B5, CTNNB1, LAMP1, RASSF5, YWHAG, KLHDC2, DYNC1LI1, RBMX, AGO2, PDXK, VAMP8, STXBP2, STRN, SMC2, INPP4B,
CFL1, COPB2, HSPA6, YWHAB, CACNA1B, TRAPPC4, ERBIN, GBA1, ATG5, PRKACB, DNAJB12, ACTB, LGALS3BP, RABL3, PITPNA, MAP1S, STX3, AKAP12, DAZAP1, IRS4, RPS18, RAN, LRBA, VAMP7, TXLNA,
EGFR, RPL18, SCAMP1, RHOT2, IPO8, STK25, RBM14, TRAP1, VPS52, RIMS1, RAB4A, IMPDH2, SRSF4, HSPA9, SNRPG, CAD, DAGLB, ATG4B, EEF1G, LAMTOR3, EEF2, CDK11A, RAP2B, RAB35, RPL8,
RSU1, RTCB, EIF5A, IST1, TAGLN2, PPP1R1B, RPS4X, HNRNPU, HSP90AB2P, PLEKHH1, DST, SELENBP1, PDCD4, NRBP1, XPOT, VASP, HSP90AA1, THOC6, PPP2CB, SNAPIN, LRCH4, PPP2R2D, RAP2C, YME1L1, ZMYM4,
EIF2B4, CUL3, SEPTIN7, IDH2, SRPRB, CHEK1, FLII, VPS26A, PLOD3, MYOF, RAB13, USE1, IQSEC1, SFT2D3, RPLP1, VCL, ESYT2, ZW10, OSBPL3, MED24, RAB8A, IQCB1, AKAP10, RIN1, NXPE4,
ADCY8, SCP2, MYH10, ADCY9, POFUT2, RDH13, DDOST, MATR3, RSF1, RPS24, SSR4, EIF5A2, ARB2A, CDIPT, SNRPD3, KIF11, HSPA4, APOBEC3B, RABAC1, HDAC2, KRT18, FERMT1, PSEN1, SCFD2, DIAPH1,
HAUS1, SHD, MAPK13, DPM1, TUBB2A, RPS16, DYNLRB1, PTP4A1, ARL2, RPL5, ACTN1, GAPVD1, RPS14, LRRC47, GRTP1, RCBTB1, C1QBP, KHSRP, DTNBP1, HDHD5, BAZ1B, NACA, NIPSNAP1, ARL1, ARFRP1,
PTPN1, ACSL4, STAT6, AGPS, ABCF1, BZW1, CCT5, LANCL1, FYCO1, SYK, VPS29, CHMP1A, DNAJA2, HNRNPD, TAF15, PUS1, AARS1, NAPG, GPHN, CREB3L2, PGRMC2, CREB3L1, SFN, DOCK7, RPS17,
DYNC1I2, SNX14, GPR161, GNAQ, MED29, BAZ1A, ASPSCR1, XRN2, KNTC1, IGF2BP1, ADAM10, FLNA, CPOX, URGCP, HSPA7, KIF1A, RPS7, RAB3GAP2, HADHA, MED13, HCFC1, EIF2D, WDFY1, NCOA5, RPS6KA3,
MCM2, AP2A2, HACD3, RAB20, GART, SCARB2, XPO7, ZMYM3, POLR2B, SRSF7, SAFB, SIN3A, PLEKHG3, SH3BP1, ACTC1, RAB14, GNB1, HNRNPL, ADCY7, WDR1, TTC19, SCO2, KRT14, PKLR, ATP6V1G1,
RAD23B, STK4, ATR, PSMA5, DAP3, MON2, AP2B1, TRIP13, RAB9A, UBC, IPO7, CDC23, RYR2, TRIM41, CAPRIN1, ABR, BET1, ANXA4, RBM12B, MOB1B, TOMM70, CCT4, CTTN, ATP6V1E1, STARD7,
RHOG, ACTA2, ANKRD11, KRT9, EPHA2, RBBP6, TAP2, SLC25A13, MAP7D1, HNRNPH1, DYRK1A, RBM15B, MAPK7, LSG1, PLEKHA7, RHOA, FLNC, YIF1A, NPM1, TUBA1A, STX4, PFN1, ARL6IP1, ABAT, FERMT2,
SIGMAR1, CTSA, LYN, DSP, NIF3L1, HAX1, SEC61A1, TRIM28, EHD1, TRAPPC5, CLPTM1, SRSF3, TLN2, NDUFS3, SPTLC2, CDC42BPB, PTBP1, HLA-C, GMPS, FLG2, ATP6V0C, HNRNPR, KRT19, OSBPL8, DDX1,
TFRC, RRP1, GCN1, FBXO38, ATP5F1B, VIPAS39, ILF3, MCM5, AIDA, PSMC1, SMC4, PRKCD, RPL31, MED27, RPS9, BLOC1S4, PIGR, GLYR1, TMEM161A, AP2M1, TNPO2, RPS11, STARD10, FGD4, YBX1,
PPP2CA, ATM, VPS39, SQSTM1, PDIA4, ANXA5, STRN4, VAMP3, PDE4DIP, CDC73, MYH9, CIZ1, COPZ1, TRA2A, APPL2, LRP10, CNPY3, MAP2K3, TIMM50, ARFGEF2, PLOD1, MRPS11, CHTOP, RAB3GAP1, EPS8,
MED17, VAC14, RPL13, LMAN2, CSNK1D, FBXO30, MSH6, NOP58, NCSTN, GNAS, PLEKHF2, AP1M2, PPP1R9B, MVB12A, RPS2, ZNF638, ARHGAP17, DEFA1, HNRNPC, PKM, CLCC1, SCAMP2, KANK2, GLUD1, RBM22,
GNA13, TOM1, DHCR7, TGFBRAP1, AHNAK, CAND1, SNTB2, ALB, STXBP3, TAOK3, RAB17, RACK1, PDE4A, ANAPC7, DUSP3, AKAP14, PGK1, COMMD3, ITPK1, BLOC1S6, ALDH1B1, CDK4, KRT2, UHRF1, PTK2B,
MED4, TMED10, PCK2, LPCAT1, PPP6C, EIF2B3, SNAP23, STK38, PRPF38B, TCP1, CPSF6, WASHC4, PGRMC1, MDH2, FKBP1A, STX7, ARHGEF10L, SEMG2, PGAM5, ARF4, ARL5A, ADRM1, TKT, RPS25, AP3S1,
RPS13, SNX13, COG5, CCDC50, SRP68, TEC, TECR, ATP5PO, SEPTIN14, SNX8, CCT8, GRM2, JAK1, VPS37B, NEDD1, PFKL, TUBB3, AP2A1, GOPC, FASN, HNRNPH2, ACLY, PPP3R1, GCH1, BLOC1S5,
IFFO2, SNX4, PLEK2, MOB4, RAB25, ERBB3, SHB, CSE1L, TARDBP, AKAP3, VRK1, ATP5F1C, PRPF6, WASF1, TLK1, VAMP1, STX5, PPP1CC, AGK, SNX9, SACK1D, DHRS7B, RIF1, CADPS2, LAMP2,
ILF2, VPS45, GLCCI1, PLEKHA5, CPNE3, ALDOC, PPP1CA, SNX17, HEBP2, ADCY10, TNPO1, KRT5, RPL6, PSMD2, KRT1, G6PD, PRKACG, VPS11, SYNCRIP, NEK1, RPLP2, CHD3, STAT1, CREB3L4, SNX2,
UNC45A, TPR, TUBA1C, SRSF10, PPIA, KCNQ1, MTDH, NOMO1, ATP6V1C2, MAP2K2, TAP1, AKAP11, TLK2, SNAP25, ATG7, RPS6KA4, NRF1, DTD1, CHD4, PDCD6, B3GNT1, VPS25, MASTL, STRN3, ERGIC3,
RB1, AKAP9, RRAS2, FOXK1, MAP1B, IQGAP3, CDK1, AP3M1, EXOC8, SNX3, MYCBP2, CCT3, NEK6, PTOV1, IPCEF1, GAPDH, KLC4, UBE2L3, NSF, MED12, PRDX3, GDI2, ELMO3, SH3GLB2, SMC1A,
CUX1, RAB2A, GPI, TFG, PCTP, PRKG1, GNPAT, PLEKHA2, SMC3, ACSL3, CIP2A, XRCC6, ZNF326, MDN1, ARHGEF1, VCP, PRKCI, EHD4, SCFD1, HSPH1, HOOK2, HNRNPM, SEC23A, ABI1, PHB2,
GOLGA2, GNA11, CCNC, PITPNB, MARK2, VAPA, TRAPPC3, PICK1, SLC7A5, DNAJA1, HIP1, GFAP, MRPS22, PURA, MAD2L1, ECSIT, DYNC1LI2, ZCCHC8, ILK, DCAF7, EFTUD2, ATG4A, SRRT, USP8, SH2D3A,
GLI3, STRIP1, EIF2B2, FUS, MED16, LGMN, PKN2, SEL1L, PHLDA3, MAP2K4, PLIN3, KLHL12, LDHB, DLD, DHX8, TOR1AIP1, POLR2A, MRPS14, GRIPAP1, KRT8, PDCD6IP, EMD, XPO1, FGD3, HNRNPAB,
RPS6KA1, RASSF1, CLIC1, NHERF1, PTGES2, CIB1, COXFA4, LMBR1, TMX1, ALDOA, COG4, SAFB2, BNIP1, PRKAB1, GRWD1, MIF, CLPX, SH3GL2, SRP9, PRKDC, CENPV, TNRC6B, CYB5R3, CNDP2, LMO7,
XPO4, ACSF2, FIS1, UCHL3, GANAB, CHMP2A, DDX20, NAAA, RPS8, TNFAIP8, MAPK8IP3, NDUFS2, EXOC6, TUBB8, LRRC59, H2BC21, CYP2C8, HGS, SCTR, NEU1, FANCD2, ADCY4, PYGB, ACAP2, PRKACA,
KANK1, PHLDA2, CERS1, HSPA8, YWHAZ, RANGAP1, RET, PIP, HADHB, ANXA1, DOCK5, AKAP1, AKAP13, STX18, ATP5F1A, MCM3, SSBP1, PLA2G4A, GOLT1B, BAG4, SET, HUWE1, TP53BP1, ECPAS, FAF2,
ARF1, GOLPH3L, YAE1, STX17, NIBAN2, APEX1, ATP2B4, RBMXL2, WASL, CLN5, NBEA, CAV1, RABL6, HMMR, GAA, RNPS1, VPS28, BAIAP2, KHDRBS1, MOV10, VPS35, DYNLL2, TM9SF1, KPNA2, NAPA,
EPRS1, RMND1, NFKB1, ACAA1, ZWILCH, CREB3L3, RCOR1, IDH1, STAMBPL1, ATP5PB, VPS16, PPM1B, RPL4, SEC22B, VIM, RPL11, MED25, PRKAR1B, UNC93B1, RPS20, CIRBP, TIAL1, RBM3, CSNK1A1, ACSL1,
SMAD2, CCT7, ELAVL1, OSBPL10, WDFY3, MED8, GBF1, PTGR3, FRMPD3, WDR19, MED13L, GTF3C4, UBA52, CREB5, PPM1A, PPP2R2A, TRRAP, ZFPL1, RHOF, ETFA, HOOK1, SDHA, GSK3B, KRT27, NF1,
CLCN7, HIP1R, REPS1, RAB11B, KDM1A, GDPD1, EPHX1, PLA2G4B, SLC25A6, ARPC4, NUMA1, EIF4A1, F8, SYNE2, AKAP4, RAB19, KIF4A, PCMT1, EXOC2, DIDO1, PDCD10, RAPGEF4, RALB, SRRM2, TSC1,
STK39, BIN1, SNRNP200, MED15, VPS18, TBC1D10B, SUFU, RBX1, MTHFD1, MAP2, TSG101, DNAJC7, TTI1, YKT6, PACSIN2, TUBB1, RPL38, DHX29, NUP50, KRT77, GM2A, SNX5, CSNK2A2, TBCD, CCT2,
SF3A1, PRXL2A, RPL3, HYOU1, ENO1, CSTB, FAR1, HAUS3, CALR, LGR5, ERGIC1, DCPH1, STX12, HSD17B12, LDHA, GCDH, PIN1, ARL8B, PPP1CB, TUBB4B, HEATR1, ADCY6, WASHC5, RAB5C, EIF2B1,
KRT75, MAP4, CTSD, TBC1D9B, FIG4, RBM15, MED20, PRPF39, COPA, ATP6V0D1, SUZ12, BLOC1S1, CDC42BPG, KNSTRN, SMAD3, TPM1, PPP5C, GRM3, VAT1, PSMB2, YWHAQ, ZMYM2, CHP1, RACGAP1, HNRNPDL,
SARS1, RTN4, SH3GLB1, HSPB1, SCAMP3, HADH, DNM2, CACNB1, TXN, FDFT1, AFG3L2, BCAP29, HSPE1, IFT122, GNAZ, AGGF1, DNAJC10, STX16, AMPD1, AKAP8, NCAPG, SNF8, VPS51, SNX6, ADCY2,
KRT24, NUCLEOLIN, ACO2, SEPTIN2, ATP1B3, ERGIC2, DOCK6, BEND5, PITPNM1, MAPK3, ESYT1, TP53BP2, CLINT1, MAPKAPK3, AUP1, CCND1, ZWINT, ULK3, GNAI1, YLPM1, ATG3, EZR, RANBP1, RAB1B, UGDH,
DYNC1H1, RPL18A, STAT3, PDIA6, YWHAE, SRSF2, DOCK1, PRDX1, HNRNPF, STT3B, CALM1, EWSR1, SNX12, EPS8L2, RAB5B, ERH, NUDC, ARL8A, PPP1R7, ANXA2, RAI14, VPS4A, OXSR1, WASF2, ARCN1,
TRIM24, RUFY1, MED26, NPEPPS, MED9, DGKK, ERLIN2, TUBGCP2, SRSF1, ATP6V1A, HNRNPA2B1, TBC1D15, AP3B1, PYCR2, SEPTIN9, STARD5, RHEB, CNN2, VAPB, MCCC2, MED14, ANP32B, SNX1, CHMP1B, AIFM1,
KIF5B

Set: PRKAR2A
protein kinase, cAMP-dependent, regulatory, type II, alpha. cAMP is a signaling molecule important for a variety of cellular functions. cAMP exerts its effects by activating the cAMP-dependent protein kinase, which transduces the signal through phosphorylation of different target proteins. The inactive kinase holoenzyme is a tetramer composed of two regulatory and two catalytic subunits. cAMP causes the dissociation of the inactive holoenzyme into a dimer of regulatory subunits bound to four cAMP and two free monomeric catalytic subunits. Four different regulatory subunits and three catalytic subunits have been identified in humans. The protein encoded by this gene is one of the regulatory subunits. This subunit can be phosphorylated by the activated catalytic subunit. It may interact with various A-kinase anchoring proteins and determine the subcellular localization of cAMP-dependent protein kinase. This subunit has been shown to regulate protein transport from endosomes to the Golgi apparatus and further to the endoplasmic reticulum (ER). [provided by RefSeq, Jul 2008] (NCBI Entrez Gene Database, 5576)
Link: http://www.ncbi.nlm.nih.gov/gene/5576
